Organism: Homo sapiens
Source: ChEA3 tissue library, innate immunity
Content: genes co-expressed with the factor in samples of this tissue

Co-expressed genes (300):
PPFIA2, RCOR2, IRX2, TUBB2B, RBFOX1, CTNND2, RUNX1T1, KIF21A, EBF2, EBF3, SNAP91, FNBP1L, NOL4, RBFOX2, DCX, SOX11, FAM171A1, NYAP1, KIAA0408, CASK, NEUROD6, MAP6, EN1, FGF11, NMNAT2,
ARK2C, SCHIP1, ZIC1, CHL1, NOVA1, IRX1, TUB, MORN4, KCNQ2, PAK3, LMTK3, PRR36, NSG2, POU4F1, NREP, POU3F3, SOX9, MAGI1, RAB3C, TMEM132C, VANGL2, PAX3, MAPK10, TMEM178B, DLG2,
ELAVL4, SOBP, GOLGA2P10, DPYSL3, ADGRB3, ZNF536, MAP2, KIF3A, SYT13, PAK5, CACHD1, GRIA2, NPAS3, NRXN1, POU3F2, ZNF711, SCN3B, ENO2, TCAF1, PDZRN3, NUDT11, KLHDC8A, ABI2, AGAP1, KIF5C,
HTATSF1, NAP1L3, GRIA4, PSD2, CD24, STOX2, CRMP1, GNG2, PKIA, ARHGAP21, BNIP3, NUDT10, TMEM35A, WNT3, RAB6B, ASXL3, CACNA2D1, NCAN, REEP1, DCLK2, DIRAS1, POU3F4, GRIA3, ARFGEF3, NTM,
CTNNA2, MN1, DPP10, PEG3, ADCY1, DACH1, RGMB, PCP4L1, KIF5A, LRATD1, NAPB, FEZ1, PHF21B, TMEFF1, PPFIA4, RFX4, SLC17A6, SERTAD4, WNK2, MYT1L, PFN2, SEPTIN3, KIAA1549L, CDK5R1, TTC3,
ZIC3, CASD1, RP3-403A15.5, CXADR, GNAO1, SIX2, SEMA6A, MAP9, DDAH1, ELAVL2, CDH2, PNMA2, AUTS2, HSDL1, DLG3, ELFN2, ZIC2, ST8SIA2, KIF3C, NHLH2, DZIP1, KIF26B, WNT7A, ROBO2, RGS8,
ADCYAP1, NFIA, SLC35F1, GPM6B, MAGI3, NOVA2, CSRNP3, PJA1, NDRG4, ANK2, NEO1, ADGRL3, CPLX2, CNTN1, FIBIN, SLAIN1, CASTOR3P, TRIM2, SCD5, MTURN, CLVS2, GPM6A, PTPRD, GRIA1, KIAA1549,
SORBS1, ROBO1, CALB2, SOX4, CADPS, SV2A, FHOD3, RP11-382A20.3, DCLK1, TCEAL2, ATCAY, UBE2QL1, STMN2, TRIM67, DLG5, WNK3, PNMA8A, PPP1R3C, SCN3A, RCN2, MCF2L, CBX1, HMGN1, EFNB3, EPHA7,
USP22, LRRC7, SYT1, MAPT, GRIN2B, LMX1B, FLRT3, CCDC184, TFAP2B, NLGN3, MYH10, PDE9A, PPP2R2B, PDZD4, EPB41L4B, MEX3A, MBOAT2, CRB2, CRISPLD1, ZFYVE9, KAZN, APLP1, INA, AKAP6, CLIP3,
NCAM2, CNN3, NR2F2, NUDT3, SBK1, PARD3B, RAB3A, NRG3, B3GALNT1, SRCIN1, KLC1, DNER, JAM2, DPYSL5, ZNF532, ARHGEF25, PCDH10, UNC13A, SULT4A1, UNC5D, DPYSL4, NBEA, ATP1A3, DIRAS3, GPRASP1,
MEGF10, LRCH2, ST8SIA1, TMEFF2, JPH4, BRSK2, SHC3, GPR161, PTPRN2, ZNF608, EGLN1, ADCYAP1R1, NLGN4X, NADK2, MPP2, FAT3, PHYHIPL, SDK1, NOS1AP, TOX3, NXPH4, GPC2, CHD5, MAST1, SYT11,
CNTN4, SLC16A14, IL17RD, PGAP4, PIP4K2B, TAGLN3, BSN, FSTL5, STK39, DBN1, NFIB, SPTBN1, SNCAIP, IRS1, MYEF2, NRXN2, STMN4, LSM14A, PGAP1, ELMOD1, PLPPR4, ZIC4, LRP4, SMARCA1, NINL

Transcription factor: LHX1 (LIM homeobox 1)
